Disease: rhizomelic chondrodysplasia punctata type 2
Species: Xenopus laevis
Database: Alliance of Genome Resources disease annotations
Description: A rhizomelic chondrodysplasia punctata that has material basis in autosomal recessive inheritance of homozygous or compound heterozygous mutation in the GNPAT gene on chromosome 1q42.2.
Identifier: DOID:0110852
Synonyms: Chondrodysplasia punctata, rhizomelic, due to DHAPAT deficiency; Chondrodysplasia Punctata, Rhizomelic, Due To Dihydroxyacetonephosphate Acyltransferase Deficiency; DHAPAT deficiency; Dihydroxyacetonephosphate acyltransferase deficiency; Glyceronephosphate acyltransferase deficiency; Glyceronephosphate O-Acyltransferase Deficiency
Parent terms: is a rhizomelic chondrodysplasia punctata
Evidence codes: IEA electronic annotation

Associated genes (2):
- gnpat.L (glyceronephosphate O-acyltransferase L homeolog): implicated via orthology, IEA based on GNPAT (Hsa)
- gnpat.S (glyceronephosphate O-acyltransferase S homeolog): implicated via orthology, IEA based on GNPAT (Hsa)
